# regulation of cholesterol efflux (GO:0010874)

Organism: Homo sapiens
Source: miEAA, GO Annotations indirect mature

microRNAs (97):
hsa-miR-539-5p, hsa-miR-450a-1-3p, hsa-miR-5011-5p, hsa-miR-3689b-3p, hsa-miR-2467-3p, hsa-miR-8061, hsa-miR-1183, hsa-miR-1288-5p, hsa-miR-526b-3p, hsa-miR-30b-3p, hsa-miR-6840-3p, hsa-miR-6832-3p, hsa-miR-6785-5p, hsa-miR-548ah-3p, hsa-miR-106a-5p, hsa-miR-7106-5p, hsa-miR-519d-3p, hsa-miR-646, hsa-miR-548x-3p, hsa-miR-623, hsa-miR-4728-5p, hsa-miR-3122, hsa-miR-3200-5p, hsa-miR-1273h-5p, hsa-miR-20a-5p,
hsa-miR-519c-3p, hsa-miR-1827, hsa-let-7c-5p, hsa-miR-190a-3p, hsa-miR-4755-5p, hsa-miR-4251, hsa-miR-3689a-3p, hsa-miR-3613-3p, hsa-miR-1277-5p, hsa-miR-4524b-3p, hsa-miR-519a-3p, hsa-miR-548aj-3p, hsa-miR-153-5p, hsa-miR-548am-3p, hsa-miR-6799-5p, hsa-miR-548ac, hsa-miR-665, hsa-miR-1910-3p, hsa-miR-7977, hsa-miR-3612, hsa-miR-17-5p, hsa-miR-548aq-3p, hsa-miR-6779-5p, hsa-miR-6761-5p, hsa-miR-548j-3p,
hsa-miR-4495, hsa-miR-650, hsa-miR-3117-5p, hsa-miR-7161-5p, hsa-miR-192-5p, hsa-miR-377-5p, hsa-miR-335-5p, hsa-miR-6788-5p, hsa-miR-20b-5p, hsa-miR-548h-3p, hsa-miR-6792-5p, hsa-miR-6734-3p, hsa-miR-887-5p, hsa-miR-6086, hsa-miR-3667-3p, hsa-miR-204-5p, hsa-miR-16-5p, hsa-miR-548z, hsa-miR-5006-3p, hsa-miR-548bb-3p, hsa-miR-6868-3p, hsa-miR-548d-3p, hsa-miR-4329, hsa-miR-93-5p, hsa-miR-149-3p,
hsa-miR-4257, hsa-miR-3689c, hsa-miR-425-5p, hsa-miR-3913-5p, hsa-miR-211-5p, hsa-miR-519b-3p, hsa-miR-6513-5p, hsa-miR-548ae-3p, hsa-miR-6806-5p, hsa-miR-4695-5p, hsa-miR-4536-5p, hsa-miR-129-5p, hsa-miR-548u, hsa-miR-106b-5p, hsa-miR-30c-2-3p, hsa-miR-383-3p, hsa-miR-6511a-5p, hsa-miR-4760-5p, hsa-miR-6780a-5p, hsa-miR-6883-5p, hsa-miR-30c-1-3p, hsa-miR-4517
